GO term: negative regulation of endoplasmic reticulum stress-induced intrinsic apoptotic signaling pathway
Species: Xenopus tropicalis
Database: Gene Ontology annotations
Description: Any process that stops, prevents or reduces the frequency, rate or extent of an endoplasmic reticulum stress-induced intrinsic apoptotic signaling pathway.
Identifier: GO:1902236
Synonyms: down regulation of apoptosis in response to ER stress; down regulation of apoptosis triggered by ER stress; down regulation of endoplasmic reticulum stress-induced apoptosis; down regulation of ER stress-induced apoptosis; down regulation of intrinsic apoptotic signaling pathway in response to endoplasmic reticulum stress; down regulation of intrinsic apoptotic signaling pathway induced by endoplasmic reticulum stress
Parent terms: is a regulation of endoplasmic reticulum stress-induced intrinsic apoptotic signaling pathway; is a negative regulation of response to endoplasmic reticulum stress; is a negative regulation of intrinsic apoptotic signaling pathway
Regulates: negatively regulates intrinsic apoptotic signaling pathway in response to endoplasmic reticulum stress
Aspect: biological process
Evidence codes: IBA biological aspect of ancestor; IEA electronic annotation

Genes annotated directly (3):
- herpud1 (homocysteine inducible ER protein with ubiquitin like domain 1): involved in, IBA
- LOC100485206 (volume-regulated anion channel subunit LRRC8C): involved in, IBA
- syvn1 (synoviolin 1): acts upstream of or within, IEA
